Organism: Homo sapiens
Source: miEAA, miRTarBase mature

microRNAs (7):
hsa-miR-155-5p, hsa-miR-16-5p, hsa-miR-17-5p, hsa-miR-183-5p, hsa-miR-23a-3p, hsa-miR-26b-5p, hsa-miR-615-3p

microRNA set: ASNS
